Phenotype: lethal (part 2 of 15)
Species: Drosophila melanogaster
Database: FlyBase phenotype annotations (phenotypic class, or the anatomical structure affected)
Description: A phenotype of a population that is the death of all animals in that population at some stage or stages prior to becoming a mature adult, where mature is defined as after adult stage A3 (FBdv:00006012).
Identifier: FBcv:0000351
Parent terms: is a increased mortality during development
Child terms with annotated genes: lethal - all die before end of P-stage (2703)
Aspect: phenotypic class
Further genes annotated only to more specific terms: 1184

Genes whose perturbation gives this phenotype, continued:
- l(3)S051513: l(3)S051513<S051513> PMID:16143620
- l(3)CMV45: l(3)CMV45<CMV45> (recessive) PMID:16749923
- l(3)S047716: l(3)S047716<S047716> (recessive) PMID:9409831
- l(2)SH1919: l(2)SH1919<SH1919> (recessive)
- l(3)71DEa: l(3)71DEa<E12> (recessive); l(3)71DEa<E39> (recessive)
- Hrs: Hrs<AD24> PMID:8100740; Hrs<AD23> PMID:8100740; Hrs<AD21> PMID:8100740; 3 more
- l(1)10Bc (lethal (1) 10Bc): l(1)10Bc<4> (recessive); l(1)10Bc<1> (recessive); l(1)10Bc<7> (recessive); 10 more
- RpL15: RpL15<72> (recessive) PMID:11254125; RpL15<PΔ2> (recessive) PMID:11254125; RpL15<8-1> (recessive) PMID:11254125; 2 more
- l(3)S011130b: l(3)S011130b<S011130b> (recessive) PMID:9409831
- l(3)S095109: l(3)S095109<S095109> (recessive); l(3)S095109<S095109> (recessive) PMID:9409831
- Vha16-1: Vha16-1<CA06708> PMID:17194782; Vha16-1<EP2372> (recessive) PMID:26436771
- uif: uif<2B7> (larval stage, recessive) PMID:19818339; uif<2B7> (embryonic stage, recessive) PMID:19818339
- l(2)SH0197: l(2)SH0197<SH0197> (recessive)
- Ndae1: Ndae1<k10316> (recessive) PMID:9491068
- Eno: Eno<CB02039> PMID:17194782
- l(1)291-69: l(1)291-69<1> (recessive) PMID:17246887
- l(1)ESHS13: l(1)ESHS13<1> (recessive) PMID:3923338
- 2L3301: 2L3301<2L3301> (recessive) PMID:17603107
- Seipin: Seipin<null> (nutrition conditional) PMID:21533227
- Nrg: Nrg<l10> PMID:3135131; Nrg<l4> PMID:34276554; Nrg<G0488b> (recessive); 11 more
- l(2)SH0804: l(2)SH0804<SH0804> (recessive)
- l(3)66EFf: l(3)66EFf<L9> (recessive)
- l(3)S099908: l(3)S099908<S099908> (recessive) PMID:9409831
- l(2)k07005: l(2)k07005<k07005> (recessive) PMID:9491068; l(2)k07005<k08218> (recessive); l(2)k07005<k07005> (recessive) PMID:10471706; 1 more
- l(2)SH1516: l(2)SH1516<SH1516> (recessive)
- mgl: mgl<406> (recessive) PMID:21138977; mgl<269> (recessive) PMID:21138977; mgl<285> (recessive) PMID:21138977; 2 more
- Su(tor)3-91: Su(tor)3-91<1> (recessive) PMID:8384582
- Indy (I'm not dead yet): Indy<YC0017> (recessive)
- Rop: Rop<G27> (recessive); Rop<G27> (recessive) PMID:9427747; Rop<A3> (recessive); 15 more
- dx: dx<ENU> (maternal effect, recessive) PMID:1592246
- Mnt: Mnt<PG114> (recessive) PMID:11744370
- l(3)j11B2: l(3)j11B2<j3E5> (recessive) PMID:10471706; l(3)j11B2<j3E5> (recessive)
- l(3)L5340: l(3)L5340<L5340> (recessive); l(3)L5340<L5340> (recessive) PMID:10471706
- l(3)L7251: l(3)L7251<L7251> (recessive) PMID:10471706; l(3)L7251<L7251> (recessive)
- l(3)87Ej: l(3)87Ej<1>; l(3)87Ej<2>
- l(2)SH2320: l(2)SH2320<SH2320> (recessive)
- TrpRS: TrpRS<9> (recessive) PMID:10233165; TrpRS<04410> (recessive) PMID:10471706; TrpRS<8> (recessive) PMID:10233165; 9 more
- jub: jub<EPG845> PMID:21402878
- l(3)S061207: l(3)S061207<S061207> (recessive) PMID:9409831; l(3)S061207<S122612> (recessive) PMID:9409831; l(3)S061207<S067110> (recessive) PMID:9409831
- Ubc87F: Ubc87F<AT76-83A> (recessive)
- Fgop2: Fgop2<KG05348> (recessive) PMID:16630821
- l(2)SH0765: l(2)SH0765<SH0765> (recessive)
- l(1)I33e30: l(1)I33e30<1>
- uex: uex<IR40> (recessive) PMID:9223313; uex<IR46> (recessive) PMID:9223313; uex<IR3> (recessive) PMID:9223313; 16 more
- babo: babo<k16912> (recessive) PMID:10471706; babo<k16912> (recessive) PMID:16648592; babo<k07737> (recessive) PMID:10471706; 4 more
- l(2)SH0321: l(2)SH0321<SH0321> (recessive)
- l(3)neo5: l(3)neo5<1> (recessive) PMID:2830671; l(3)neo5<1> (recessive) PMID:10471706
- Awh: Awh<unspecified> (pupal stage, recessive); Awh<13> (recessive) PMID:8582291; Awh<14> (recessive) PMID:8582291; 20 more
- Pdp1: Pdp1<qq> (larval stage) PMID:16313897; Pdp1<qq> (pupal stage) PMID:16313897; Pdp1<P205> (recessive) PMID:12581523
- l(2)SH1269: l(2)SH1269<SH1269> (recessive)
- l(3)89De: l(3)89De<M288> (recessive); l(3)89De<M188> (recessive)
- l(1)MZ21: l(1)MZ21<1> (recessive)
- mrn: mrn<5> PMID:17986012; mrn<1> (recessive) PMID:19008953; mrn<EP572> (recessive) PMID:17339330; 11 more
- l(3)S027604b: l(3)S027604b<S027604b> (recessive) PMID:9409831
- fax: fax<CC01359> PMID:17194782
- l(3)L6B: l(3)L6B<1> (recessive) PMID:6436086
- l(2)55BCa: l(2)55BCa<274-2> (recessive) PMID:8582613
- l(1)13 (lethal (1) 13): l(1)13<MR> (recessive) PMID:6815525
- pros: pros<V1> (recessive) PMID:12605454; pros<V1> (recessive) PMID:9592110; pros<V1> (recessive, temperature conditional) PMID:10777805; 93 more
- l(2)SH1344: l(2)SH1344<SH1344> (recessive)
- l(2)SH1604: l(2)SH1604<SH1604> (recessive)
- mir-14: mir-14<k10213> (recessive); mir-14<SH2275> (recessive); mir-14<k10213> (recessive) PMID:10471706
- Su(tor)3-8: Su(tor)3-8<1> (maternal effect, recessive) PMID:8384582
- Irbp18: Irbp18<f05006> (chemical conditional) PMID:27799520
- l(1)G0128: l(1)G0128<G0128> (female)
- l(3)S098614: l(3)S098614<S098614> (recessive) PMID:9409831
- SMC5: SMC5<GS3245> (conditional) PMID:23555814
- Vps13D: Vps13D<MI11101> PMID:29307555
- J (Jammed): J<222> (recessive)
- Top1: Top1<G0134> (pupal stage); Top1<G0134> (prepupal stage); Top1<G0229> (recessive) PMID:17360915; 13 more
- l(2)SH1237: l(2)SH1237<SH1237> (recessive)
- l(3)S098502: l(3)S098502<S098502> (recessive) PMID:9409831
- S(CycE[JP])1S3: S(CycE<JP>)1S3<1S3> (recessive) PMID:15454540
- l(2)08307a: l(2)08307a<08307a> (recessive) PMID:10471706
- l(2)SH0241: l(2)SH0241<SH0241> (recessive)
- l(3)73Bf: l(3)73Bf<17> (recessive)
- S(Sev-CycE)D2: S(Sev-CycE)D2<D2> (recessive) PMID:10790398
- l(2)SH2111: l(2)SH2111<SH2111> (recessive)
- tko (technical knockout): tko<k11> (recessive) PMID:166020; tko<A>; tko<B>; 6 more
- HLH54F: HLH54F<S0323> PMID:20736287
- l(1)30: l(1)30<30> (recessive)
- l(3)S094405b: l(3)S094405b<S094405b> (recessive) PMID:9409831
- l(3)S087113b: l(3)S087113b<S087113b> (recessive) PMID:9409831
- PDZ-GEF: PDZ-GEF<k13720> (recessive, heat sensitive) PMID:12370312; PDZ-GEF<k13720> (recessive); PDZ-GEF<k13720> (recessive) PMID:10471706; 2 more
- Slbp: Slbp<15> PMID:11157774; Slbp<10> (maternal effect) PMID:14999087; Slbp<12> PMID:11157774; 2 more
- l(2)k16105: l(2)k16105<k16105> (recessive)
- Hmgcr: Hmgcr<04684> (heat sensitive) PMID:17264888; Hmgcr<C14.4> (recessive); Hmgcr<04684> (recessive) PMID:10471706; 5 more
- l(1)MZ16 (lethal (1) MZ16): l(1)MZ16<1> (recessive)
- Sarm: Sarm<4314> (recessive) PMID:28683272; Sarm<896> (recessive) PMID:28683272
- l(3)S048318: l(3)S048318<S048318> (recessive) PMID:9409831; l(3)S048318<S048318> (recessive)
- l(2)hemo: l(2)hemo<unspecified> (recessive) PMID:11642105
- l(2)37Db: l(2)37Db<3> (recessive) PMID:826448; l(2)37Db<k16106> (recessive); l(2)37Db<1> (recessive) PMID:826448; 2 more
- RpL38: RpL38<NC21> (recessive); RpL38<45-72> (recessive) PMID:2498161; RpL38<45-72> (recessive) PMID:823073
- l(3)S096515b: l(3)S096515b<S096515b> (recessive) PMID:9409831
- l(1)17Aa: l(1)17Aa<9130> PMID:2116353; l(1)17Aa<12748> PMID:2116353
- nrv2: nrv2<SH0329> (recessive); nrv2<k13315> (recessive); nrv2<k04223> (recessive) PMID:10471706; 2 more
- l(2)SH0022: l(2)SH0022<SH0022> (recessive)
- rk: rk<2> (recessive, heat sensitive)
- l(1)K7: l(1)K7<1> (recessive)
- l(1)adl16: l(1)adl16<1> (heat sensitive) PMID:17246331; l(1)adl16<2> (heat sensitive) PMID:17246331; l(1)adl16<3> (heat sensitive) PMID:17246331
- Glut1: Glut1<MI05056> PMID:28733241; Glut1<S007412> (recessive)
- fs(2)A13 (female sterile (2) A13): fs(2)A13<1-245> (maternal effect, recessive) PMID:4363796
- l(3)67BDi: l(3)67BDi<1> PMID:3136051
- ali (alice): ali<2L-314-8> (recessive); ali<2L-314-8> (embryonic stage, germline clone, non-rescuable maternal effect, recessive)
- snRNA:U12: snRNA:U12<EP3147> (recessive) PMID:11864616
- l(2)DA2: l(2)DA2<M373> (recessive) PMID:11668674; l(2)DA2<G58> (recessive) PMID:11668674; l(2)DA2<P117.5> (recessive) PMID:11668674; 2 more
- mv: mv<1> PMID:33725482; mv<ros> (maternal effect) PMID:33725482
- l(4)102CDo: l(4)102CDo<1> (recessive) PMID:5569209
- l(2)SH0433: l(2)SH0433<SH0433> (recessive)
- Btnd: Btnd<PL59> (recessive) PMID:11744370
- l(3)68Ag: l(3)68Ag<l99> (recessive) PMID:11933981; l(3)68Ag<3> (recessive) PMID:3082712; l(3)68Ag<l1> (recessive) PMID:11933981; 2 more
- Trf2: Trf2<G0425> (pupal stage); Trf2<G0425> PMID:17948312; Trf2<G0295> PMID:17948312; 6 more
- Uba3: Uba3<SH2028> (recessive)
- prd: prd<10> (heat sensitive) PMID:8787742; prd<SK1> PMID:29051389; prd<N> PMID:11152638
- l(2)PC4-F: l(2)PC4-F<198> (recessive); l(2)PC4-F<463> (recessive)
- Eaat1: Eaat1<CR01303-TG4.0> PMID:38416643
- Mod(var)1551 (Mod(var)1551): Mod(var)1551<1551> (recessive) PMID:11901117
- Ocrl: Ocrl<Δ1> PMID:29028801
- l(1)adl11: l(1)adl11<1> (heat sensitive) PMID:17246331
- l(2)k11038: l(2)k11038<k11038> (recessive)
- l(2)SH0983: l(2)SH0983<SH0983> (recessive)
- fey: fey<2> (recessive)
- mub: mub<04093> (recessive); mub<04093> (recessive) PMID:10471706; mub<j8B3> (recessive); 3 more
- l(1)10Cc: l(1)10Cc<4> (recessive) PMID:3923338
- l(1)TK132: l(1)TK132<1> (recessive) PMID:1516819
- Cu-3: Cu-3<1> (recessive)
- l(1)G0121: l(1)G0121<G0121> (pharate adult stage); l(1)G0121<G0121> (pupal stage); l(1)G0121<G0121> (larval stage); 1 more
- l(1)devl: l(1)devl<1> (recessive) PMID:6408464
- cnk: cnk<63F> PMID:29066538; cnk<XE-1040> (recessive) PMID:9814705; cnk<unspecified> (embryonic stage, recessive, rescuable maternal effect) PMID:9927462; 10 more
- Su(var)2-12: Su(var)2-12<2-12> (recessive) PMID:2505058
- l(2)SH2165: l(2)SH2165<SH2165> (recessive)
- Cse1: Cse1<ts28> (heat sensitive) PMID:11944946; Cse1<ts1> (heat sensitive) PMID:11944946; Cse1<k03902> (recessive); 4 more
- fs(1)M54: fs(1)M54<1> (maternal effect)
- l(3)S102312b: l(3)S102312b<S102312b> (recessive) PMID:9409831
- l(2)GSG317: l(2)GSG317<GSG317> PMID:18202369
- THG: Thg<k08808> PMID:10471707; Thg<1> (recessive) PMID:115744; Thg<4> (recessive); 5 more
- l(3)70Ac: l(3)70Ac<1>
- Polr3D: Polr3D<EY22749> (recessive) PMID:29186112
- l(1)ESHS33: l(1)ESHS33<4> (recessive) PMID:3923338; l(1)ESHS33<1> (recessive) PMID:3923338; l(1)ESHS33<3> (recessive) PMID:3923338; 3 more
- l(2)37Dm (lethal (2) 37Dm): l(2)37Dm<E12> (recessive) PMID:826448
- E(To)12: E(To)12<12> (recessive) PMID:11454766
- l(1)ESHS25: l(1)ESHS25<1> (recessive) PMID:3923338
- stil: stil<hs.PS> (heat sensitive) PMID:10101125
- l(3)S140410: l(3)S140410<S140410> (recessive)
- l(2)k04512: l(2)k04512<k04512> (recessive)
- l(3)ff17: l(3)ff17<ff17>
- Sin3A: Sin3A<k05415> (recessive) PMID:9093851; Sin3A<k02703> (recessive) PMID:10471706; Sin3A<DW1046> (recessive) PMID:10655223; 8 more
- l(2)N113: l(2)N113<1> (recessive) PMID:11668674
- l(3)04053: l(3)04053<j8B2> (recessive) PMID:10471706; l(3)04053<j8B2> (recessive); l(3)04053<04053> (recessive) PMID:10471706
- l(1)9Fk: l(1)9Fk<F21> (recessive) PMID:17246184; l(1)9Fk<F21> (recessive) PMID:3080355
- Cds: Cds<7> (recessive) PMID:7816135
- l(2)SH0394: l(2)SH0394<SH0394> (recessive)
- l(2)37Cb: l(2)37Cb<3> (heat sensitive) PMID:8683095; l(2)37Cb<ts2> (heat sensitive) PMID:8683095; l(2)37Cb<2> (recessive) PMID:826448; 2 more
- l(2)SH1068: l(2)SH1068<SH1068> (recessive)
- l(3)S051701b: l(3)S051701b<S051701b> (recessive) PMID:9409831
- TfIIFbeta: TfIIFβ<j3C1> (recessive) PMID:10471706; TfIIFβ<j3C1> (recessive)
- l(3)c00213: l(3)c00213<c00213> (recessive) PMID:14981521
- l(3)73Ah: sist<1> (recessive) PMID:2118870; sist<02540> (recessive) PMID:10471706; sist<02540> (recessive)
- l(3)S042008: l(3)S042008<S042008> (recessive) PMID:9409831
- l(2)SH0623: l(2)SH0623<SH0623> (recessive)
- 2L3908: 2L3908<2L3908> (recessive) PMID:17603107
- l(3)R112: l(3)R112<1> (recessive) PMID:825718
- Cyfip: Cyfip<85.1> (pupal stage, recessive) PMID:12818175; Cyfip<8.1> (recessive) PMID:12818175; Cyfip<5.2> (recessive) PMID:12818175; 2 more
- l(2)37Dl: l(2)37Dl<E34> (recessive) PMID:826448
- rump: rump<GS6029> PMID:31292260
- l(2)03832a: l(2)03832a<k05429a> (recessive) PMID:10471706; l(2)03832a<03832a> (recessive) PMID:10471706
- Sse: Sse<C93> (recessive) PMID:16749923
- dpr10: dpr10<MI03557> PMID:25824290
- Cdc45: Cdc45<A>
- l(2)05714: l(2)05714<05714> (recessive); l(2)05714<05714> (recessive) PMID:10471706
- l(2)SH0788: l(2)SH0788<SH0788> (recessive)
- l(3)SH127: l(3)SH127<SH127> (recessive)
- l(3)S005343: l(3)S005343<S005343> (recessive)
- DCTN2-p50: DCTN2-p50<k16218> (recessive); DCTN2-p50<k16109> (recessive); DCTN2-p50<k16218> (recessive) PMID:10471706; 1 more
- l(3)SH094: l(3)SH094<SH094> (recessive)
- l(2)SH1685: l(2)SH1685<SH1685> (recessive)
- mora: mora<5383> (recessive); mora<4437> (recessive)
- mdlc: mdlc<c04701> (recessive) PMID:24026126
- Nacalpha: Nacα<04329> (recessive) PMID:10471706; Nacα<04329> (recessive) PMID:15239960
- CG42258: CG42258<PG32> (recessive) PMID:11744370; CG42258<PG22> (recessive) PMID:11744370
- san: san<4> (recessive) PMID:18801358; san<3> (recessive) PMID:18801358
- rdo: rdo<KG05889> PMID:18820435
- ATPCL (ATP citrate lyase): Acly<01466> PMID:31019471; Acly<01466> (recessive) PMID:10471706
- l(3)89Ci: l(3)89Ci<M238> (recessive)
- Ten-m: Ten-m<02218> (recessive); Ten-m<Δ510> (recessive) PMID:21857973; Ten-m<05309> (recessive) PMID:21857973; 13 more
- l(2)SH1673: l(2)SH1673<SH1673> (recessive)
- l(3)S024535b: l(3)S024535b<S024535b> (recessive) PMID:9409831; l(3)S024535b<S024535b> (recessive)
- hazelnut: hazelnut<30.1> PMID:23450845
- l(2)09639: l(2)09639<09639> (recessive)
- l(3)S096805a: l(3)S096805a<S096805a> (recessive) PMID:9409831
- l(4)102Fa: l(4)102Fa<BB> (recessive) PMID:11516399; l(4)102Fa<BI> (recessive) PMID:11516399; l(4)102Fa<BN> (recessive) PMID:11516399; 6 more
- Prosalpha1: Prosα1<SH2342> (recessive)
- l(1)14Db: l(1)14Db<17-76> (recessive); l(1)14Db<13-133> (recessive); l(1)14Db<16-99> (recessive); 1 more
- vvl: vvl<H599> (recessive) PMID:8060613; vvl<M2> PMID:28305413; vvl<M3> PMID:28305413; 3 more
- l(3)04837: l(3)04837<04837> (larval stage, recessive) PMID:8978055; l(3)04837<04837> (recessive) PMID:10471706
- DTD46.8: DTD46.8<46.8> (recessive) PMID:11156991
- Dlg5 (Discs large 5): Dlg5<Ex8> PMID:32552730; Dlg5<Ex13> PMID:32552730; Dlg5<Ex14> PMID:32552730; 2 more
- Rbsn-5: Rbsn-5<34> (embryonic stage, maternal effect, recessive) PMID:20534670; Rbsn-5<220> (embryonic stage, maternal effect, recessive) PMID:20534670; Rbsn-5<40-3> (recessive) PMID:18685079; 4 more
- circRpL22(NE,3S): circRpL22(NE,3S)<CRISPR> PMID:38735045
- kis: kis<6> (recessive) PMID:3141923; kis<02532> (recessive) PMID:9584098; kis<1> (recessive) PMID:3141923; 45 more
- eEF5: eEF5<01296> (recessive) PMID:10471706; eEF5<01296> (recessive) PMID:9584098; eEF5<10530> (recessive); 2 more
- l(4)102Fc: l(4)102Fc<BK> (recessive) PMID:11516399
- l(1)ESHS31: l(1)ESHS31<1> (recessive) PMID:3923338
- disco: disco<1> (recessive) PMID:9733070; disco<1656> PMID:19756755; disco<1> PMID:19756755
- l(3)04449: l(3)04449<S070815> (recessive); l(3)04449<S008614> (recessive) PMID:9409831; l(3)04449<S008614> (recessive); 3 more
- CG3638: Motor<PL102> (recessive) PMID:11744370
- loqs: loqs<f00791> (recessive) PMID:18634873; loqs<KO> (pharate adult stage, recessive) PMID:17320391; loqs<KO> (embryonic stage, recessive, rescuable maternal effect) PMID:17320391
- l(2)31Es: l(2)31Es<unspecified> (recessive) PMID:8514131
- l(3)93Dc: l(3)93Dc<1> (recessive) PMID:17246190; l(3)93Dc<2> (recessive) PMID:17246190
- l(3)95Az: l(3)95Az<E2.33> (recessive)
- l(3)psg21: l(3)psg21<psg21> (recessive) PMID:24170736
- pyr: pyr<c02915a> PMID:19158183
- l(1)90: l(1)90<1> (recessive) PMID:1605861
- l(2)05559b: l(2)05559b<05559b> (recessive)
- Cdk1: Cdk1<E10> (recessive) PMID:8223248; Cdk1<E1-24> (recessive, heat sensitive) PMID:8223248; Cdk1<B47> (recessive, heat sensitive) PMID:8620832; 11 more
- l(1)G0286: l(1)G0286<G0286> (recessive); l(1)G0286<G0286> (pupal stage); l(1)G0286<G0286> (larval stage); 1 more
- l(3)S129717: l(3)S129717<S129717> (recessive) PMID:9409831
- l(1)1Ad: l(1)1Ad<1> (recessive); l(1)1Ad<2> (recessive) PMID:6291042; l(1)1Ad<5> (recessive)
- l(2)46DEd: l(2)46DEd<266> (recessive) PMID:7556894
- EloC: EloC<SH1520> (recessive)
- usp: usp<Δ148> (larval stage) PMID:20093179; usp<3> (germline clone, rescuable maternal effect) PMID:2499512; usp<Δ148> (embryonic stage, recessive, rescuable maternal effect) PMID:20093179; 9 more
- lz: lz<hs.PD> (heat sensitive) PMID:9808789; lz<50j> (female)
- cuc: cuc<07878> (recessive); cuc<10607> (recessive) PMID:10471706; cuc<10607> (recessive); 1 more
- l(3)05430: l(3)05430<05430> (recessive) PMID:8978055
- pan: pan<13> (recessive) PMID:9023986; pan<13> (recessive) PMID:14170379; pan<Δ31> (recessive) PMID:10659782; 3 more
- l(2)k07408: l(2)k07408<k07408> (recessive) PMID:10471706; l(2)k07408<k07408> (recessive)
- snRNA:U6atac: snRNA:U6atac<k01105> (recessive) PMID:9491068; snRNA:U6atac<k01105> (recessive) PMID:11864616; snRNA:U6atac<k01105> (recessive) PMID:10471706
- l(1)ESHS39: l(1)ESHS39<1> (recessive) PMID:3923338
- l(1)U93: l(1)U93<U93> (recessive) PMID:11180803
- ER3-3: ER3-3<XE-571> (recessive) PMID:8722784; ER3-3<XE-979> (recessive) PMID:8722784
- l(2)SH1666: l(2)SH1666<SH1666> (recessive)
- l(3)S094003 (lethal (3) S094003): l(3)S094003<S094003> (recessive) PMID:9409831; l(3)S094003<S094003> (recessive)
- l(2)I16: l(2)I16<I16> (recessive) PMID:10581287
- l(3)S042415: l(3)S042415<S042415> (recessive) PMID:9409831
- fs(2)ltoPP43: fs(2)ltoPP43<k15716> (recessive); fs(2)ltoPP43<k15716> (recessive) PMID:10471706; fs(2)ltoPP43<k08115> (recessive); 1 more
- capt: capt<E636> (recessive) PMID:10847682; capt<E593> (recessive) PMID:10847682; capt<06955> (recessive) PMID:10471706; 3 more
- stc: stc<unspecified> (recessive) PMID:2123463; stc<k11112> (recessive); stc<05441> (recessive); 4 more
- MEP-1: MEP-1<GTD74-56> (recessive) PMID:11156992
- l(1)B23.2 (lethal (1) B23.2): l(1)B23.2<B23.2> (recessive) PMID:1379333
- l(3)68Cb: l(3)68Cb<2> (recessive) PMID:3082712
- PolD1: PolD1<7> (recessive) PMID:7916308; PolD1<8> (recessive) PMID:7916308; PolD1<5> (recessive) PMID:7916308; 5 more
- l(1)A13.3: l(1)A13.3<A13.3> (recessive) PMID:1379333
- poached: poached<38-6> (recessive) PMID:12930750; poached<35-22> (recessive) PMID:12930750
- 2L3696: 2L3696<2L3696> (recessive) PMID:17603107
- l(2)k04308: l(2)k04308<k04308> (recessive); l(2)k04308<k04308> (recessive) PMID:10471706
- eRF3: eRF3<k06909> (recessive); eRF3<k06909> (recessive) PMID:10471706
- l(3)R52: l(3)R52<1> (recessive) PMID:825718
- l(3)S088205: l(3)S088205<S088205> (recessive) PMID:9409831; l(3)S088205<S088205> (recessive)
- l(2)47A3: l(2)47A3<BM23> (recessive)
- l(2)45Ao: l(2)45Ao<1> (recessive) PMID:11973305; l(2)45Ao<3> (recessive) PMID:11973305; l(2)45Ao<2> (recessive) PMID:11973305
- l(3)psg28: l(3)psg28<psg28> (recessive) PMID:24170736
- Nup154: Nup154<k07717> (recessive) PMID:10471706; Nup154<10432> (recessive) PMID:10511559; Nup154<k08204> (recessive) PMID:10511559; 10 more
- upd1: upd1<YM55> (recessive) PMID:1551578; upd1<YM55> (recessive) PMID:10879541; upd1<YC43> (recessive) PMID:10879541; 1 more
- l(2)SH0621: l(2)SH0621<SH0621> (recessive)
- l(1)air3: l(1)air3<1> (recessive) PMID:1907895
- l(1)15Ba: l(1)15Ba<1> (recessive) PMID:6422287; l(1)15Ba<20> (recessive); l(1)15Ba<03> (recessive)
- l(3)S100309b: l(3)S100309b<S100309b> (recessive) PMID:9409831
- l(2)SH0838: l(2)SH0838<SH0838> (recessive)
- l(3)neo58b: l(3)neo58b<1> (recessive) PMID:2830671
- E-3c7: E-3c7<7> (recessive) PMID:15998720
- l(1)rp3: l(1)rp3<1> (recessive)
- l(2)SH0896: l(2)SH0896<SH0896> (recessive)
- l(3)rN346: l(3)rN346<rN346> (recessive) PMID:10471706; l(3)rN346<rN346> (recessive)
- l(2)31Ca: l(2)31Ca<unspecified> (recessive) PMID:8514131
- Dnaaf5: Dnaaf5<27> PMID:25232951; Dnaaf5<63-500> (recessive) PMID:12930750; Dnaaf5<150> (recessive) PMID:12930750; 1 more
- l(2)SH0327: l(2)SH0327<SH0327> (recessive)
- coq: coq<31D> (maternal effect) PMID:1551578; coq<12B> (recessive) PMID:1551578; coq<2D> (recessive) PMID:1551578; 8 more
- l(2)46Cp: l(2)46Cp<235> (recessive) PMID:7556894
- capu: capu<HK3> (maternal effect, recessive) PMID:2514120; capu<2> (maternal effect, recessive) PMID:8681792; capu<2> (maternal effect, recessive) PMID:2514120; 1 more
- RhoGAP92B: RhoGAP92B<CRISPR> PMID:33646271
- l(3)89Dd: l(3)89Dd<M175> (recessive)
- l(3)S005029a: l(3)S005029a<S005029a> (recessive) PMID:9409831
- l(1)N35: l(1)N35<1> (recessive)
- l(2)k10113: l(2)k10113<k10113> (recessive) PMID:10471706; l(2)k10113<k10113> (recessive)
- l(1)ESHS35: l(1)ESHS35<1> (recessive) PMID:3923338; l(1)ESHS35<2> (recessive) PMID:3923338
- MAN1: MAN1<Δ81> (embryonic stage, recessive, rescuable maternal effect) PMID:18723885
- Kr: Kr<k05826> (recessive) PMID:10471706; Kr<k05826> (recessive); Kr<00895> PMID:8174769; 2 more
- l(2)SH1238: l(2)SH1238<SH1238> (recessive)
- l(1)x: l(1)x<L60.8> (recessive) PMID:1379333; l(1)x<M90.2> (recessive) PMID:2115618; l(1)x<M90.2> (recessive) PMID:1379333; 3 more
- l(2)SH0541: l(2)SH0541<SH0541> (recessive)
- l(2)SH1035: l(2)SH1035<SH1035> (recessive)
- l(2)00629: l(2)00629<00629> (recessive)
- l(2)SH0013: l(2)SH0013<SH0013> (recessive)
- l(1)6C-157: l(1)6C-157<6C-157> (recessive) PMID:11854416
- l(2)SH2329: l(2)SH2329<SH2329> (recessive)
- cass: cass<k06710> (recessive); cass<k06710> (recessive) PMID:10471706; cass<E48> (recessive) PMID:9755209; 3 more
- Abi: Abi<KO> (recessive) PMID:19675132
- Aatf: Aatf<e03057> PMID:23450845; Aatf<nutmeg-21.3> PMID:23450845; Aatf<nutmeg-29.3> PMID:23450845
- tral (trailer hitch): tral<CA06517> PMID:17194782
- Fas2: Fas2<G0336> (adult stage); Fas2<G0336> (recessive); Fas2<G0293> (pharate adult stage); 23 more
- l(3)S147006: l(3)S147006<S147006> (recessive) PMID:9409831; l(3)S147006<S147006> (recessive)
- l(1)K9 (lethal (1) K9): l(1)K9<1> (recessive)
- eff: eff<06535> (recessive) PMID:9584098; eff<j2C8> (recessive); eff<j2C8> (recessive) PMID:10471706; 4 more
- l(2)SH0764: l(2)SH0764<SH0764> (recessive)
- Su(Sd)2a-1: Su(Sd)2a-1<2a-1> (recessive)
- mk (murky): mk<M1> (rescuable maternal effect)
- l(3)93DFb: l(3)93DFb<E3> (recessive) PMID:8603594
- zld: zld<G0353> (pharate adult stage); zld<G0225>; zld<G0353> (larval stage, recessive) PMID:16525017; 12 more
- l(3)neo10: l(3)neo10<1> (recessive) PMID:2830671
- Amun: Amun<PG70> (recessive) PMID:11744370
- Su(var)3-3: Su(var)3-3<ΔN> (male, recessive) PMID:21205864
- l(2)SH1525: l(2)SH1525<SH1525> (recessive)
- l(1)291-68: l(1)291-68<1> (recessive) PMID:17246887
- l(1)3Bg: l(1)3Bg<B2.50.8> (recessive) PMID:1996129
- vih: vih<Null-2> (recessive) PMID:34186008; vih<1> (embryonic stage, maternal effect, recessive) PMID:15458643; vih<Null-1> (recessive) PMID:34186008
- l(3)SH017: l(3)SH017<SH017> (recessive)
- l(3)neo58a: l(3)neo58a<1> (recessive) PMID:2830671
- Myd88: Myd88<kra-1> (abnormal dorsal/ventral axis specification, maternal effect, recessive) PMID:12559494; Myd88<kra-56> (abnormal dorsal/ventral axis specification, maternal effect, recessive) PMID:12559494
- l(1)G0270: l(1)G0270<G0270> (pharate adult stage); l(1)G0270<G0270> (pupal stage); l(1)G0270<G0270> (recessive)
- ana3: ana3<SH0558> (recessive)
- l(1)ESHS15: l(1)ESHS15<1> (recessive) PMID:3923338
- l(1)1Fh: l(1)1Fh<1> (recessive)
- l(1)3As: l(1)3As<PG166> (recessive) PMID:11744370
- sprd: sprd<05284> (recessive) PMID:10471706; sprd<j3C3> (recessive); sprd<j3C3> (recessive) PMID:10471706; 1 more
- RpL12: RpL12<K3A> (female) PMID:35981051
- Nup160: Nup160<SH2055> (recessive); Nup160<EP372M94> (recessive) PMID:22820383; Nup160<EP372M161> PMID:22820383; 16 more
- l(2)32Ac: l(2)32Ac<unspecified> (recessive) PMID:8514131
- l(1)DC711 (lethal (1) DC711): l(1)DC711<DC711> (recessive) PMID:6327461
- La: La<PJ17> (recessive) PMID:10666446
- Ehbp1 (Eps15 homology domain containing protein-binding protein 1): Ehbp1<k09837> (recessive) PMID:10471706; Ehbp1<k09837> (recessive)
- l(1)EN8: l(1)EN8<1> (recessive) PMID:2499512; l(1)EN8<1> (maternal effect) PMID:6479445
- l(2)vsp: l(2)vsp<Ax> (recessive); l(2)vsp<Ae-2> (recessive)
- l(3)82Eb: l(3)82Eb<T47> (recessive)
- l(1)G0288: l(1)G0288<G0288> (pharate adult stage); l(1)G0288<G0288> (pupal stage)
- Nup98-96 (Nucleoporin 98-96kD): Nup98-96<339> (recessive)
- l(1)G0119: l(1)G0119<G0119> (recessive)
- Spn27A: Spn27A<e02539> (maternal effect) PMID:19951294
- l(2)SH1968: l(2)SH1968<SH1968> (recessive)
- 2L1281: 2L1281<2L1281> (recessive) PMID:17603107
- α-Spec::β-Spec: α-Spec::β-Spec<α8.Ubi-p63E.Tag:MYC> PMID:20573981
- l(2)42Aa: l(2)42Aa<1C2> (recessive); l(2)42Aa<5-6> (recessive)
- l(2)SH2207: l(2)SH2207<SH2207> (recessive)
- l(2)N7-8: l(2)N7-8<1> (recessive) PMID:11668674
- l(2)42Bb: l(2)42Bb<6G1> (recessive)
- l(2)SH2183: l(2)SH2183<SH2183> (recessive)
- Tasp1: Tasp1<Z1560> PMID:23409089; Tasp1<Z1087> PMID:23409089
- al: al<M60> (recessive); al<130> (recessive) PMID:8098308
- l(3)99DEe: l(3)99DEe<6-4> (recessive)
- Spn77Ba: Spn77Ba<W7> (recessive) PMID:10581285
- l(2)PC4-A: l(2)PC4-A<458> (recessive); l(2)PC4-A<139> (recessive)
- emb: emb<1> (recessive) PMID:10924475; emb<2> (recessive) PMID:10924475; emb<3> (recessive) PMID:10924475; 5 more
- Trim9: Trim9<MI12525-FF.GT-mCh> (recessive) PMID:28561736
- Syx5: Syx5<unspecified> (recessive) PMID:2123463
- l(2)18E4: l(2)18E4<18E4> (recessive) PMID:10101121
- l(2)SH1882: l(2)SH1882<SH1882> (recessive)
- l(3)63Dc: l(3)63Dc<255> (recessive); l(3)63Dc<129> (recessive); l(3)63Dc<64> (recessive)
- Idh: Idh<PBss> (recessive) PMID:15342518; Idh<L3852> (recessive) PMID:10471706; Idh<Δ1> (recessive) PMID:19307608; 1 more
- Upf1: Upf1<A92A> PMID:22740637; Upf1<26A> (larval stage) PMID:21317294; Upf1<42> PMID:22740637; 3 more
- l(3)S105407: l(3)S105407<S105407> (recessive) PMID:9409831
- l(2)SH1382: l(2)SH1382<SH1382> (recessive)
- RyR: RyR<G4946E> PMID:28669775; RyR<+tCH321-24D03> PMID:23254148; RyR<k04913> (recessive) PMID:10471706; 1 more
- l(1)G0406: l(1)G0406<G0406> (recessive)
- l(1)air13: l(1)air13<1> (recessive) PMID:1907895
- l(?)5A: l(?)5A<5A> (recessive) PMID:3004963
- PlexA (Plexin A): PlexA<22> PMID:38738602; PlexA<MB09499> PMID:38738602
- l(2)k08136 (lethal (2) k08136): l(2)k08136<k08136> (recessive) PMID:9491068
- l(2)25Fe: l(2)25Fe<1> (recessive) PMID:6414883
- l(3)84Eb: l(3)84Eb<2> PMID:1901816; l(3)84Eb<4> PMID:1901816; l(3)84Eb<3> PMID:1901816; 1 more
- l(2)k09005: l(2)k09005<k09005> (recessive)
- Uba1: Uba1<UY3010> PMID:25208640; Uba1<03876> (recessive); Uba1<H42> (recessive) PMID:18045837; 15 more
- Su(tor)2-321: Su(tor)2-321<1> (maternal effect, recessive) PMID:8384582
- l(2)W18 (lethal (2) W18): l(2)W18<unspecified> (recessive) PMID:10498683
- l(3)02104: l(3)02104<02104> (recessive) PMID:10471706; l(3)02104<02104> (recessive)
- l(3)S000107: l(3)S000107<S026309> (larval stage, recessive); l(3)S000107<S014327> (larval stage, recessive); l(3)S000107<S014327> (pupal stage, recessive); 9 more
- 2L3948: 2L3948<2L3948> (recessive) PMID:17603107
- l(3)j2C4: l(3)j2C4<j2C4> (recessive)
- l(3)R33: l(3)R33<1> (recessive) PMID:825718
- amd: amd<40> (recessive); amd<29> (recessive); amd<37> (recessive); 22 more
- l(2)22Ai: l(2)22Ai<M16> (recessive)
- l(3)S147913: l(3)S147913<S147913> (recessive)
- mud: mud<1> (female) PMID:10884435; mud<3> (female) PMID:10884435
- opa: opa<C974> (recessive); opa<l12> (recessive); opa<l27> (recessive); 2 more
- Hsp110: Hsp110<CB02656> PMID:17194782; Hsp110<S004112> (recessive) PMID:9409831; Hsp110<S004112> (recessive); 16 more
- CG1943: CG1943<ND252> (recessive) PMID:22192913
- l(2)k12408: l(2)k12408<k12408> (recessive)
- vao: vao<17-169> (recessive)
- mir-10: mir-10<UAS.cLa> (first instar larval stage) PMID:22393361; mir-10<UAS.cLa> (embryonic stage) PMID:22393361
- lackluster: lackluster<1> (recessive) PMID:16415365
- eay: eay<360> (maternal effect, recessive); eay<455> (maternal effect, recessive)
- l(1)291-7: l(1)291-7<1> (recessive) PMID:17246887
- arr: arr<MI03803> PMID:25824290; arr<k08131> (recessive)
- sno: sno<PL57> (recessive) PMID:11744370; sno<93i> (recessive) PMID:9171377; sno<PG132> (recessive) PMID:11744370; 4 more
- l(1)6PP19: l(1)6PP19<1> (recessive) PMID:2499512
- Vap33: Vap33<Δ20> PMID:17947296; Vap33<Δ31> PMID:24271015; Vap33<Δ20> (recessive) PMID:18523548; 1 more
- sic (sichel): sic<1> (maternal effect, recessive, cold sensitive)
- CG8036 (uncharacterized protein): Tkt<CB04958> PMID:17194782
- l(3)R350: l(3)R350<1> (recessive) PMID:825718
- eEF1gamma: eEF1γ<GE29510> (recessive) PMID:19841092
- l(1)11Ed: l(1)11Ed<1> (recessive) PMID:2499512
- l(3)ry103 (lethal (3) ry103): l(3)ry103<2> (recessive) PMID:1849859; l(3)ry103<1> (recessive) PMID:1849859
- l(2)k01103: l(2)k01103<k01103> (recessive) PMID:10471706; l(2)k01103<k01103> (recessive)
- costakink: costakink<4> (heat sensitive); costakink<5> (heat sensitive); costakink<3> (heat sensitive); 22 more
- snRNP-U1-70K: snRNP-U1-70K<02107> (recessive); snRNP-U1-70K<02107> (recessive) PMID:10471706
- l(2)SH0169: l(2)SH0169<SH0169> (recessive)
- l(2)SH2323: l(2)SH2323<SH2323> (recessive)
- futsch: futsch<PG97> (recessive) PMID:11744370
- eIF4E1: eIF4E1<S071513> (embryonic stage, recessive) PMID:11865045; eIF4E1<Scim-a> (recessive) PMID:11290718; eIF4E1<S071513> (larval stage, recessive) PMID:11865045; 11 more
- cas: cas<j1C2> (recessive); cas<j1C2> (recessive) PMID:10471706; cas<Δ1> (recessive) PMID:9436984; 3 more
- l(2)02321: l(2)02321<02321> (recessive)
- l(2)SH0420: l(2)SH0420<SH0420> (recessive)
- l(3)L1170b: l(3)L1170b<L1170b> (recessive); l(3)L1170b<L1170b> (recessive) PMID:10471706
- l(3)j4B9: l(3)j4B9<j4B9> (recessive) PMID:10471706; l(3)j4B9<j4B9> (recessive)
- SK2-3 (SK2-3): SK2-3<unspecified> (recessive) PMID:11063697
- l(2)SH0870: l(2)SH0870<SH0870> (recessive)
- Apc: Apc<Q8> (recessive, heat sensitive) PMID:9657150
- ER2-3: ER2-3<XE-2213> (recessive) PMID:8722784; ER2-3<XE-2542> (recessive) PMID:8722784
- l(3)S096901b: l(3)S096901b<S096901b> (recessive); l(3)S096901b<S096901b> (recessive) PMID:9409831
- l(2)SH0682: l(2)SH0682<SH0682> (recessive)
- Sgt1: Sgt1<c01268> (recessive) PMID:19131964; Sgt1<s2383> (recessive); Sgt1<c01428> (recessive) PMID:19131964; 1 more
- l(2)44A: l(2)44A<44A> (recessive) PMID:10430590
- l(3)S005115: l(3)S005115<S005115> (recessive) PMID:9409831
- l(1)2Dl: l(1)2Dl<B2.34.27> (recessive) PMID:1996129; l(1)2Dl<C2.5.11> (recessive) PMID:1996129; l(1)2Dl<E3.36.11> (recessive) PMID:1996129
- l(1)3Bf: l(1)3Bf<3> (recessive) PMID:4624778; l(1)3Bf<3> (recessive) PMID:4631596; l(1)3Bf<M45> (recessive) PMID:6415474; 28 more
- l(1)G0200: l(1)G0200<G0200> (recessive); l(1)G0200<G0200> (pharate adult stage); l(1)G0200<G0200> (pupal stage)
- Cdk4: l(2)SH0671<SH0671> (recessive); Cdk4<05428> (recessive) PMID:10471706; Cdk4<s4639> (recessive) PMID:10471706; 5 more
- Brms1: Brms1<5> (recessive) PMID:24976121; Brms1<264> (recessive) PMID:24976121; Brms1<227> (recessive) PMID:24976121
- Tsp96F: Tsp96F<CC01830> PMID:17194782
- Frl: Frl<Ex83> PMID:26801180; Frl<Ex88> PMID:26801180; Frl<ExK62> PMID:26801180
- l(2)k03906b (lethal (2) k03906b): l(2)k03906b<k03906b> (recessive)
- l(2)SH1570: l(2)SH1570<SH1570> (recessive)
- l(2)k05204: l(2)k05204<k05204> (recessive)
- l(3)R18: l(3)R18<1> (recessive) PMID:825718
- tc: tc<8-65> (recessive)
- l(3)67BDh: l(3)67BDh<3> PMID:3136051; l(3)67BDh<4> PMID:3136051
